regulation of dauer entry (GO:1905909)
Caenorhabditis elegans, WormEnrichr library GO Biological Process 2018

Set type: genes annotated to a Gene Ontology biological process

Genes (12):
daf-16, daf-2, daf-28, egl-3, ins-1, ins-18, ins-2, ins-3, ins-4, ins-6, kpc-1, prmt-1
